bradykinin receptor activity
Sus scrofa, Gene Ontology annotations

Combining with bradykinin to initiate a change in cell activity.

Identifier: GO:0004947
Parent terms: is a G protein-coupled peptide receptor activity
Aspect: molecular function
Evidence codes: IBA biological aspect of ancestor; IEA electronic annotation

Genes annotated directly (2):
- BDKRB1 (bradykinin receptor B1): enables, IEA; IBA
- BDKRB2 (bradykinin receptor B2): enables, IEA; IBA
